MP_ABNORMAL_MESODERM_DEVELOPMENT
Mus musculus, MSigDB 2026.2.Mm, Mammalian Phenotype Ontology

failure or abnormality in the formation of the middle of the three primary germ layers of the embryo (the others being ectoderm and endoderm) during gastrulation; mesoderm is the origin of connective tissues, myoblasts, blood, the cardiovascular and lymphatic systems, most of the urogenital system, and the lining of the pericardial, pleural, and peritoneal cavities

Exact source: MP:0001680

Members (70):
Otx2 Slc31a1 Smad5 Gdf3 Mesp2 Acvr1 Amn Mesp1 Tbx6 Dad1 Tsix Vps41 Poglut1 Kif3a Palb2 Tfap2c Aph1a Cstf2 Rdh10 T Uhrf1 Fn1 Dpy30 Supt20 Tln1
Cripto Chrd Chd1 Drap1 Snai1 Nsd1 Bmp4 Crb2 Fgf8 Smad1 Ecsit Ift172 Exoc4 Col2a1 Epb41l5 Rnf2 Nodal Gt(ROSA)26Sor Foxh1 Strip1 Mtch2 Prkci Zic3 Kat2a Nr5a2
Hand1 Hira Vcl Tpt1 Ctnnb1 Nckap1 Apc Trim33 Sall4 Fgfr1 Rangap1 Smad4 Pitx2 Metrn Afdn Wnt3a Ugdh Wasl Ptk2 Usp39
